chloroplast-nucleus signaling pathway
Arabidopsis thaliana, Gene Ontology annotations

The process in which a molecular signal is transduced between the chloroplast and nucleus, such that expression of nuclear encoding photosynthetic proteins is coupled with chloroplast biogenesis.

Identifier: GO:0010019
Synonyms: chloroplast-nucleus signalling pathway
Parent terms: is a intracellular signal transduction
Aspect: biological process
Evidence codes: IBA biological aspect of ancestor; IDA direct assay; IGI genetic interaction; IMP mutant phenotype

Genes annotated directly (10):
- AT2G23070 (Protein kinase superfamily protein): involved in, IMP PMID:24803505
- AT5G22760 (PHD finger family protein): involved in, IBA
- GUN1 (s uncoupled 1): acts upstream of or within, IMP PMID:8972595 | involved in, IMP PMID:17395793; IBA
- GUN4 (protein GENOMES UNCOUPLED 4): acts upstream of or within, IMP PMID:12574634 | involved in, IBA
- HY2 (phytochromobilin:ferredoxin oxidoreductase, chloroplast / phytochromobilin synthase (HY2)): acts upstream of or within, IMP PMID:7690685
- NANA (Eukaryotic aspartyl protease family protein): acts upstream of or within, IMP PMID:22987884
- PP5.2 (protein phosphatase 5.2): acts upstream of or within, IGI with CRD1 PMID:23555952
- PTM (PHD type transcription factor with transmembrane domain protein (PTM)): acts upstream of or within, IDA PMID:21934661 | involved in, IMP PMID:21934661; IBA
- TAPX (thylakoidal ascorbate peroxidase): acts upstream of or within, IMP PMID:22334687
- TED4 (Plant heme oxygenase (decyclizing) family protein): acts upstream of or within, IMP PMID:7690685
